Organism: Homo sapiens
Source: ChEA3 tissue library, osteoblast
Content: genes co-expressed with the factor in samples of this tissue

Co-expressed genes (300):
SPIDR, EEPD1, CYP27A1, YPEL4, TMT1A, TGFBR3, CLDN23, STAT3, C1RL, MTHFR, PIK3R1, GJD3, OBSL1, PLEKHM2, MAP3K12, NINL, FAM20A, ARAP1, SBNO2, PSMD10P3, STAT2, DENND2B, STK11, AP5B1, GBP2,
DAPK2, C1R, RNF213, KLF15, DPYD, POM121L7P, TCF4, TRANK1, IFT140, NFATC4, SLC16A5, GLUL, TMEM140, MITF, SLC9A9, SHOX, POM121L9P, DRAM1, CYP7B1, STOM, AVIL, WASHC2A, C1S, ADCY3, NFIA,
LAMA4, B3GNT9, CEBPD, KCNJ2, CUL9, HLA-E, PGM5, IRF2, SLC7A5P2, ACVRL1, IGSF10, GUSBP4, SCN1A, PDGFRA, CSF1, NR1H3, STEAP2, PDXK, KIAA1614, SLC26A6, RETREG2, IL10RB, RETREG3, DHRS3, LY75-CD302,
SVEP1, IL6R, NYNRIN, ADM, CYP2T1P, PTK2B, SOD2, EPHX2, SELENBP1, MAN1A1, UNC93B1, ADAM33, VILL, UBA7, FBLN1, VSIG10, KANK1, WDR19, DGLUCY, TNFAIP2, PISD, MTMR9LP, TTC7A, ALDH3B1, TBC1D8,
FRAT1, NATD1, RGCC, RAB3D, GRAMD4, SNCAIP, IRAK3, CBX7, BTN3A1, EDNRB, IL1R1, NUMA1, RP11-574F21.3, EVA1C, CASTOR2, GDPD5, ABCA6, EVC2, RP11-78F17.3, ATP8B4, MEIS1, CROCCP2, CEBPB, CH17-472G23.4, ZBTB16,
FOXO3, ORAI3, SYPL2, APOD, PI4KA, SCAP, WDR81, CLUHP3, GPR153, DPT, OSBPL5, STAT6, POM121L3P, PPARG, ANGPTL2, CD302, CFD, PTPRS, POR, SRPX, RASL11A, AC011295.1, ZFP41, XPC, HDAC5,
RUNX1T1, FAXDC2, CFAP126, EPHB6, HMGB3P2, RIPOR3, TNFRSF14, H2BC6, LPIN3, FBXO31, SOD3, PLEKHA6, CAPN3, RHOBTB3, TMCO4, MAOA, HCG4P11, RP11-958N24.1, MXRA8, TWIST1, FOXF2, FRAS1, ALDH1A1, PLA2G6, CLDN7,
FBLN2, CYP19A1, C1QTNF7, SULT1C2, RIN2, CP, PPL, USP19, TWIST2, SECTM1, ADH5, WASHC2C, OSR2, PHKG1, AC010980.2, ISL2, ZNF519P3, CBX6, LDB1, TRIM35, C3, ASAP3, ARHGAP20, ADH1B, MARCHF8,
ITPKB, PGS1, FBXL14, FAM167B, XXBAC-BPG246D15.9, SLC12A7, AC114755.3, CIMAP1B, GLDN, F10, IRS2, POM121L1P, SIM1, ACACB, SLC39A8, ACE, ADH1A, CCDC102A, TCIM, HEXD, TBC1D16, RGMA, BMF, ZFP36, SLC27A1,
MASP1, CCDC69, AKR1C2, IL6ST, TMTC1, TNFSF13B, HCG4P7, PKD1L2, CHRDL1, C4BPAP2, SNX29, HSD11B1, ASB13, TLE1, SOCS3, BRINP2, TYMP, ZNF746, ITPKC, CH25H, ACSL5, FOXF1, MTATP6P13, CRABP1, HOXA11,
FNDC3A, GAA, TBX4, SLC40A1, THRA, ARID1B, SLC35F6, RP11-235E17.2, OSR1, BHLHE22, STAT5B, TNRC18, CFB, OLFM4, TTC39C, HLA-H, SLC7A7, PRR5, CLIC6, SAA2-SAA4, BOC, TXLNA, OAF, SMPDL3A, GRIA1,
TSNARE1, ARID3A, CASP1, DNMT3A, ADGRD1, SLC10A6, LSS, DMKN, ELF1, RAF1P1, ACSS3, CYB5A, ANKRD33B, SERPING1, C10orf105, ACSS1, ZNF516, PRIMA1, RARRES1, C1QTNF1, SZT2, DKK1, ATXN7L1, CARMIL1, TNS3

Transcription factor: STAT5A (signal transducer and activator of transcription 5A)
